GO term: negative regulation of insulin secretion
Species: Rattus norvegicus
Database: Gene Ontology annotations
Description: Any process that stops, prevents, or reduces the frequency, rate or extent of the regulated release of insulin.
Identifier: GO:0046676
Synonyms: down regulation of insulin secretion; down-regulation of insulin secretion; downregulation of insulin secretion
Parent terms: is a negative regulation of protein secretion; is a regulation of insulin secretion; is a negative regulation of peptide hormone secretion
Regulates: negatively regulates insulin secretion
Child terms with annotated genes: negative regulation of insulin secretion involved in cellular response to glucose stimulus (21)
Aspect: biological process
Evidence codes: IBA biological aspect of ancestor; IDA direct assay; IEA electronic annotation; IMP mutant phenotype; ISO sequence orthology; ISS sequence or structural similarity

Genes annotated directly (30):
- Abcc8 (ATP binding cassette subfamily C member 8): involved in, IDA PMID:15163199; IEA
- Adra2a (adrenoceptor alpha 2A): involved in, IEA; ISO
- Ccn3 (cellular communication network factor 3): involved in, ISS; ISO
- Chga (chromogranin A): involved in, IBA
- Drd2 (dopamine receptor D2): involved in, IMP PMID:18216393
- Foxo1 (forkhead box O1): involved in, ISS; IEA; ISO
- Ghrl (ghrelin and obestatin prepropeptide): acts upstream of or within, IDA PMID:17130496; ISO
- Ghsr (growth hormone secretagogue receptor): acts upstream of or within, IDA PMID:17130496
- Gnaz (G protein subunit alpha z): involved in, IEA; ISO
- Hadh (hydroxyacyl-CoA dehydrogenase): involved in, IMP PMID:17491019
- Hdac1 (histone deacetylase 1): involved in, IMP PMID:22772764
- Inhbb (inhibin subunit beta B): acts upstream of or within, ISO | involved in, ISS
- Irs1 (insulin receptor substrate 1): involved in, IMP PMID:12435589; ISO
- Kcnb1 (potassium voltage-gated channel subfamily B member 1): involved in, ISS; IEA; ISO
- Kcnj11 (potassium inwardly-rectifying channel, subfamily J, member 11): involved in, IEA; ISO
- Kcnq1 (potassium voltage-gated channel subfamily Q member 1): involved in, IDA PMID:16133261
- Midn (midnolin): acts upstream of or within, IDA PMID:24187134
- Mtnr1a (melatonin receptor 1A): involved in, IMP PMID:22288848
- Mtnr1b (melatonin receptor 1B): involved in, IMP PMID:18363673
- Nos1 (nitric oxide synthase 1): involved in, IMP PMID:17130471
- Npff (neuropeptide FF-amide peptide precursor): involved in, IDA PMID:1704109
- Pde8b (phosphodiesterase 8B): involved in, IMP PMID:17991719
- Ppp3ca (protein phosphatase 3 catalytic subunit alpha): involved in, IMP PMID:19965390
- Prkn (parkin RBR E3 ubiquitin protein ligase): acts upstream of or within, ISO | involved in, ISS
- Psmd9 (proteasome 26S subunit, non-ATPase 9): involved in, IMP PMID:16099819
- Ptger3 (prostaglandin E receptor 3): involved in, IDA PMID:10531320
- Rest (RE1-silencing transcription factor): involved in, ISS; ISO
- Sirt4 (sirtuin 4): acts upstream of or within, ISO | involved in, IEA; ISO
- Srrm3 (serine/arginine repetitive matrix 3): involved in, IMP PMID:36759540; IEA; ISO
- Uts2 (urotensin 2): involved in, IMP PMID:17931748

Genes annotated directly: involved in, ISO (5):
Gnao1, Oxct2a, Rptor, Fam3d, Bmp8a

Genes annotated directly: acts upstream of or within, ISO (7):
- Acvr1c (activin A receptor type 1C)
- Pfkl (phosphofructokinase, liver type)
- Ptpn11 (protein tyrosine phosphatase, non-receptor type 11)
- Srebf1 (sterol regulatory element binding transcription factor 1)
- Stxbp5l (syntaxin binding protein 5L)
- Sytl4 (synaptotagmin-like 4)
- Vsnl1 (visinin-like 1)

Further genes annotated to more specific terms (19):
- Crhr2 (corticotropin releasing hormone receptor 2)
- Eny2 (ENY2, transcription and export complex 2 subunit)
- Epha5 (EPH receptor A5)
- Fkbp1b (FKBP prolyl isomerase 1B)
- Hmgcr (3-hydroxy-3-methylglutaryl-CoA reductase)
- Jagn1 (jagunal vesicle mediated transporter 1)
- Klf7 (KLF transcription factor 7)
- Map4k4 (mitogen-activated protein kinase kinase kinase kinase 4)
- Mup4l1 (major urinary protein 4 like 1)
- Ndufaf2 (NADH:ubiquinone oxidoreductase complex assembly factor 2)
- Nmu (neuromedin U)
- Nmur1 (neuromedin U receptor 1)
- Pde1c (phosphodiesterase 1C)
- Pde3b (phosphodiesterase 3B)
- Pde4c (phosphodiesterase 4C)
- Pim3 (Pim-3 proto-oncogene, serine/threonine kinase)
- Ptpmt1 (protein tyrosine phosphatase, mitochondrial 1)
- Tbc1d1 (TBC1 domain family member 1)
- Ucp2 (uncoupling protein 2)
